Transcription factor: DZIP1 (DAZ interacting zinc finger protein 1)
Species: Homo sapiens
Database: ChEA3 tissue library, breast
Content: genes co-expressed with the factor in samples of this tissue

Co-expressed genes (300):
KIRREL1, SLC16A1, FMNL2, CHST3, CLMP, HYCC1, NUDT11, WLS, NXN, ADGRL2, LAMC1, LAMB1, RBFOX2, DKK3, GPX8, CD109, GALNT2, TPM2, GNAI1, KDSR, POGLUT2, FSTL1, GPR161, EOGT, DSEL,
OSMR, BMP1, PKD2, NAV1, PNMA8A, PLOD1, TMX3, SERPINE2, LUZP1, IL1RAP, RNF217, IFNWP19, DYRK3, NETO2, MTAP, P3H1, PPFIBP1, DSE, ARSB, EVC, SHISAL1, SLC9B2, HOXA1, EVC2, NCS1,
SH3PXD2A, P3H2, ARHGEF10, IFNE, SIRPA, FKBP10, SGCB, CALD1, MRC2, MAP4, SLC39A14, TBX18, CDH13, ELL2, EMC1, IGF2BP2, EVA1A, MALT1, MICALL1, ZNF532, FKBP9, FKBP7, CTSB, TMTC1, COLGALT1,
FGF2, PRNP, ADAMTS3, GLS, CEP170, GLIPR1, PROCR, ATP2B4, FAM171A1, CTSC, FKBP14, ARSJ, NAB1, CDH2, HTRA1, DCBLD1, CAMK2D, LAMA1, BDKRB1, DFFA, ACSL4, RTTN, C22orf23, FN1, NRG1,
FSCN1, TWIST2, PCDHGC3, SNAI2, BDKRB2, LIX1L, DNAJB4, ERC1, FOXE1, FEZ1, JAG1, LDHB, SPART, FNDC3B, TPST1, PDPN, CALU, SLC6A15, SNX7, MPZL1, SGCE, PLS3, ENTPD4, MTMR9, RBMS1,
SLC35B4, TLE4, BIVM, SMOC1, PLAGL1, SPRY2, POPDC1, SH3PXD2B, C8orf88, SLC1A3, F2R, RASSF9, ADAM12, PHLDB2, TRABD2A, EXT2, STX2, WNT5B, MARVELD1, CNTNAP3, CCDC88A, TNFRSF10D, ITGB1, YBX3, CAVIN1,
OLFML2A, GPR180, MXRA7, DEPDC7, MAP4K4, EXTL2, GOPC, WDFY2, TTYH3, ETV5, SACS, PTGFR, KRT75, MOB3B, LOXL2, ATP10D, THSD1, LAMP1, LIPG, HEPH, GSTP1, FAM135A, ATP1B3, SPOCK1, RAI14,
WASF1, TMEM181, KANK1, RECK, WNT5A, NCR3LG1, BMP2, FHOD3, TENM2, AHNAK2, AC013461.1, PARD6G, PDIA5, TSLP, GLT8D2, NSG1, COL7A1, CLIP2, EDNRA, LPAR3, PCDHGA12, TNKS, SEPTIN10, SCARA3, CSRP2,
DESI1, FAT1, SHC1, PLA2G4A, MYH10, PLEKHA2, ADAMTS1, DENND2B, PCDHGB7, SMIM10, HAS3, CNTNAP1, LPCAT2, BPGM, ANPEP, GFPT2, RPSAP41, DSC3, SLFN12, TWIST1, HDX, UCN2, BNC1, MN1, RP11-686D22.7,
NEFM, GNG12, FAP, GLIS3, TUT4, NNMT, ADTRP, ROBO1, PTPRZ1, EFNB1, FAT2, FBXO30, MCPH1, VGLL3, CTTNBP2NL, MFAP2, GOLIM4, PAM, SH2D5, ZNF503, ZNF658, XYLT1, TLL1, ALDH1L2, COL4A6,
KLF5, SPON2, SLC16A2, PTPRG, IFNAR2, MYO1E, TMEM237, SLC6A8, CYP27C1, GSTA4, WWTR1, TP63, PAPPA, CKAP4, ASPHD2, LRRC41, SGTB, SLC35F3, IGF2R, INTS10, CCDC8, MAP3K4, DUSP7, OSTM1, KLF12,
ARSI, IPO5, CLIC4, LIMA1, PDCD1LG2, IFI16, PURG, EIF2AK4, SEMA5A, MCC, COTL1, SKI, BICD1, PTPN14, DPYSL2, SLC38A7, TNFSF9, HSPA4L, SLC2A9, ENTPD7, TFCP2, SGK1, MICAL3, FBLIM1, TUSC3
